Set: thyroid hormone receptor binding
Species: Homo sapiens
Database: Harmonizome dataset GO Molecular Function Annotations 2015
Description: Interacting selectively and non-covalently with a thyroid hormone receptor. (Gene Ontology, GO_0046966)
Link: http://amigo.geneontology.org/amigo/term/GO:0046966
Set type: molecular function

Genes (27):
- MED24 (mediator complex subunit 24)
- OASL (2'-5'-oligoadenylate synthetase like)
- MED4 (mediator complex subunit 4)
- TAF7 (TATA-box binding protein associated factor 7)
- TRIP12 (thyroid hormone receptor interactor 12)
- NCOR1 (nuclear receptor corepressor 1)
- MED14 (mediator complex subunit 14)
- MED13 (mediator complex subunit 13)
- GTF2B (general transcription factor IIB)
- MED16 (mediator complex subunit 16)
- ZNHIT3 (zinc finger HIT-type containing 3)
- TAF11 (TATA-box binding protein associated factor 11)
- PRMT2 (protein arginine methyltransferase 2)
- NCOA3 (nuclear receptor coactivator 3)
- JMJD1C (jumonji domain containing 1C)
- TRIP6 (thyroid hormone receptor interactor 6)
- MED12 (mediator complex subunit 12)
- NCOA6 (nuclear receptor coactivator 6)
- THRAP3 (thyroid hormone receptor associated protein 3)
- NR0B2 (nuclear receptor subfamily 0 group B member 2)
- MED17 (mediator complex subunit 17)
- MED30 (mediator complex subunit 30)
- MED1 (mediator complex subunit 1)
- NSD1 (nuclear receptor binding SET domain protein 1)
- NUP62 (nucleoporin 62)
- GAS2L1 (growth arrest specific 2 like 1)
- HMGN3 (high mobility group nucleosomal binding domain 3)
